GO term: RNA endonuclease activity producing 5'-phosphomonoesters, hydrolytic mechanism
Species: Xenopus laevis
Database: Gene Ontology annotations
Description: Catalysis of the hydrolysis of ester linkages within ribonucleic acids by creating internal breaks to yield 5'-phosphomonoesters.
Identifier: GO:0016891
Synonyms: endoribonuclease activity, producing 5'-phosphomonoesters
Parent terms: is a RNA endonuclease activity; is a hydrolase activity, acting on ester bonds
Child terms with annotated genes: RNA-DNA hybrid ribonuclease activity (5); ribonuclease III activity (4); ribonuclease P activity (2); RNA lariat debranching enzyme activity (2); endoribonuclease activity, cleaving siRNA-paired mRNA (2)
Aspect: molecular function
Evidence codes: IEA electronic annotation

Genes annotated directly: enables, IEA (5):
- ago2.L (argonaute 2, RISC catalytic component L homeolog)
- ago2.S (argonaute 2, RISC catalytic component S homeolog)
- dicer1.L (dicer 1, ribonuclease III L homeolog)
- dicer1.S (dicer 1, ribonuclease III S homeolog)
- elac1.L (elaC ribonuclease Z 1 L homeolog)

Further genes annotated to more specific terms (11):
dbr1.L dbr1.S drosha.L mrpl44.S prorp.L rnaseh1.2.L rnaseh1.2.S rnaseh1.L rnaseh1.S rnaseh2a.L rpp21.S
